Organism: Homo sapiens
Source: Harmonizome dataset Pathway Commons Protein-Protein Interactions
Set type: interacting protein
Association: protein-protein associations from low-throughput or high-throughput protein-protein interaction data
Measurement: association by data aggregation

Genes (10):
HNF4A, NHERF1, UBC, ITGAV, ITGB3, KDR, APP, CD47, SRC, ITGB5

Gene set: P2RY2
purinergic receptor P2Y, G-protein coupled, 2. The product of this gene belongs to the family of P2 receptors, which is activated by extracellular nucleotides and subdivided into P2X ligand-gated ion channels and P2Y G-protein coupled receptors. This family has several receptor subtypes with different pharmacological selectivity, which overlaps in some cases, for various adenosine and uridine nucleotides. This receptor, found on many cell types, is activated by ATP and UTP and is reported to be overexpressed on some cancer cell types. It is involved in many cellular functions, such as proliferation, apoptosis and inflammation. Three transcript variants encoding the same protein have been identified for this gene. [provided by RefSeq, Mar 2013] (NCBI Entrez Gene Database, 5029)
Link: http://www.ncbi.nlm.nih.gov/gene/5029
